# Regulation of Myeloid Leukocyte Differentiation (GO:0002761)

Organism: Homo sapiens
Source: Enrichr library GO Biological Process 2026
Set type: genes annotated to a Gene Ontology biological process
Resource: http://www.geneontology.org/

Genes (9):
- UBASH3B (ubiquitin associated and SH3 domain containing B)
- CAMK4 (calcium/calmodulin dependent protein kinase IV)
- PRXL2A (peroxiredoxin like 2A)
- MTOR (mechanistic target of rapamycin kinase)
- CEBPB (CCAAT enhancer binding protein beta)
- QKI (QKI, KH domain containing RNA binding)
- FOXP1 (forkhead box P1)
- BGLAP (bone gamma-carboxyglutamate protein)
- IRF7 (interferon regulatory factor 7)
